microRNA set: cell activation
Species: Homo sapiens
Database: miEAA, miRPathDB GO Biological process mature

microRNAs (50):
- hsa-miR-1-3p
- hsa-miR-101-3p
- hsa-miR-1181
- hsa-miR-124-3p
- hsa-miR-125a-5p
- hsa-miR-125b-5p
- hsa-miR-126-3p
- hsa-miR-130a-3p
- hsa-miR-133a-3p
- hsa-miR-133b
- hsa-miR-140-5p
- hsa-miR-145-5p
- hsa-miR-146a-5p
- hsa-miR-155-5p
- hsa-miR-15b-5p
- hsa-miR-187-3p
- hsa-miR-195-5p
- hsa-miR-199a-5p
- hsa-miR-19a-3p
- hsa-miR-200a-3p
- hsa-miR-200c-3p
- hsa-miR-205-5p
- hsa-miR-21-5p
- hsa-miR-214-3p
- hsa-miR-218-5p
- hsa-miR-22-3p
- hsa-miR-223-3p
- hsa-miR-224-5p
- hsa-miR-23a-3p
- hsa-miR-23b-3p
- hsa-miR-27a-3p
- hsa-miR-27a-5p
- hsa-miR-29b-1-5p
- hsa-miR-29b-3p
- hsa-miR-30a-5p
- hsa-miR-30c-5p
- hsa-miR-324-3p
- hsa-miR-34a-5p
- hsa-miR-34c-5p
- hsa-miR-378a-3p
- hsa-miR-4315
- hsa-miR-451a
- hsa-miR-505-3p
- hsa-miR-574-3p
- hsa-miR-582-5p
- hsa-miR-6755-3p
- hsa-miR-6826-5p
- hsa-miR-9-3p
- hsa-miR-9-5p
- hsa-miR-96-5p
